GO term: choline-phosphate cytidylyltransferase activity
Species: Macaca mulatta
Database: Gene Ontology annotations
Description: Catalysis of the reaction: CTP + choline phosphate = diphosphate + CDP-choline.
Identifier: GO:0004105
Synonyms: CTP:choline-phosphate cytidylyltransferase activity
Parent terms: is a cytidylyltransferase activity
Aspect: molecular function
Evidence codes: IBA biological aspect of ancestor; IEA electronic annotation

Genes annotated directly (2):
- PCYT1A (phosphate cytidylyltransferase 1A, choline): enables, IEA; IBA
- PCYT1B (phosphate cytidylyltransferase 1B, choline): enables, IEA; IBA
